XTP diphosphatase activity
Aspergillus nidulans FGSC A4, Gene Ontology annotations

Catalysis of the reaction: XTP + H2O = XMP + H+ + diphosphate.

Identifier: GO:0036222
Synonyms: XTP pyrophosphohydrolase activity; XTPase activity
Parent terms: is a nucleoside triphosphate diphosphatase activity
Aspect: molecular function
Evidence codes: IBA biological aspect of ancestor; IEA electronic annotation

Genes annotated directly (2):
- AN8861: enables, IBA; IEA
- ANIA_03964 (non-canonical purine NTP pyrophosphatase): enables, IBA
